# ATP-dependent activity, acting on DNA

Organism: Candida parapsilosis CDC317
Source: Gene Ontology annotations
Aspect: molecular function
Evidence codes: IEA electronic annotation

Catalytic activity that acts to modify DNA, driven by ATP hydrolysis.

Genes annotated directly: enables, IEA (4):
CPAR2_501310, DLH1, RVB2, SMC6

Further genes annotated to more specific terms (36):
CDC47, CDC54, CPAR2_101900, CPAR2_103860, CPAR2_202220, CPAR2_204010, CPAR2_209650, CPAR2_212680, CPAR2_213440, CPAR2_400330, CPAR2_402350, CPAR2_405610, CPAR2_406610, CPAR2_502540, CPAR2_602290, CPAR2_702030, CPAR2_800790, DNA2, HMI1, ISW2, MCM6, MLH1, MLH3, MPH1, MSH2,
MSH3, MSH6, PIF1, PMS1, RAD16, RAD3, RAD54, RDH54, SNF2, SPO11, SWR1

Identifier: GO:0008094
Synonyms: adenosinetriphosphatase (DNA-dependent); ATPase activity, acting on DNA; ATPase, acting on DNA; DNA dependent ATPase activity; DNA-dependent adenosinetriphosphatase activity; DNA-dependent ATPase activity
Parent terms: is a catalytic activity, acting on DNA; is a ATP-dependent activity
Child terms with annotated genes: DNA helicase activity (9); DNA topoisomerase type II (double strand cut, ATP-hydrolyzing) activity (1); DNA/RNA helicase activity (4); ATP-dependent protein-DNA unloader activity (2); ATP-dependent chromatin remodeler activity (17); ATP-dependent DNA damage sensor activity (9)
